Organism: Xenopus tropicalis
Source: Gene Ontology annotations
Aspect: molecular function
Evidence codes: IEA electronic annotation

Genes annotated directly (1):
- coq7 (coenzyme Q7 homolog, ubiquinone): enables, IEA

GO term: 3-demethoxyubiquinol 3-hydroxylase activity
Catalysis of the reaction: a 6-methoxy-3-methyl-2-all-trans-polyprenyl-1,4-benzoquinol + donor-H2 + O2 = acceptor + a 3-demethylubiquinol + H2O.
Identifier: GO:0008682
Parent terms: is a monooxygenase activity; is a oxidoreductase activity, acting on paired donors, with incorporation or reduction of molecular oxygen
